axon
Danio rerio, Gene Ontology annotations

The long process of a neuron that conducts nerve impulses, usually away from the cell body to the terminals and varicosities, which are sites of storage and release of neurotransmitter.

Identifier: GO:0030424
Parent terms: is a neuron projection
Child terms with annotated genes: axon hillock (1); main axon (8); distal axon (53); axon cytoplasm (17)
Aspect: cellular component
Evidence codes: IBA biological aspect of ancestor; IDA direct assay; IEA electronic annotation; ISS sequence or structural similarity; TAS traceable author statement

Genes annotated directly (4):
- alcama (activated leukocyte cell adhesion molecule a): located in, IDA PMID:19107846; IEA
- alcamb (activated leukocyte cell adhesion molecule b): located in, IDA PMID:19107846; IEA
- als2a (alsin Rho guanine nucleotide exchange factor ALS2 a): located in, ISS
- elavl4 (ELAV like RNA binding protein 4): is active in, TAS PMID:29061699 | located in, IEA

Genes annotated directly: is active in, IBA (65):
camk2b1, dctn1b, htt, l1camb, syt7a, cntf, sema3aa, slc5a7b, pclob, sema3ab, cntn1a, ror2, ntrk3b, robo4, ror1, slc6a2, neff2, chrna8, kif1ab, gsk3ba, robo3, hcn3, igf1rb, syt11b, cntn3b,
syt13, bsg, nrp1a, camk2b2, bsnb, cntn3a.2, si:zfos-741a10.3, scn12aa, cntn3a.1, syt1a, gsk3bb, slc8a2b, syt2a, ntrk3a, ccka, syt11a, slc6a1a, hcn2b, syt5b, scn4aa, nefla, tmem108, map2, chrna11, camk2g1,
camk2d2, scn4ab, rap1gapb, slc8a3, ssna1, syt2b, ntrk1, hcn4, fez2a, ntrk2b, camk2d1, sdk1b, dscaml1, hcn4l, rap1gap2a

Genes annotated directly: located in, ISS; IEA (6):
- jupa (junction plakoglobin a)
- ctnna2 (catenin alpha 2)
- atoh7 (atonal bHLH transcription factor 7)
- shtn1 (shootin 1)
- cdh2 (cadherin 2, type 1, N-cadherin (neuronal))
- dip2ba (DIP2 acetate--CoA ligase B (putative)a)

Genes annotated directly: located in, IEA (51):
abr, adgrl3.1, atat1, atl1, bcar1, bcr, bin1a, chl1a, clstn1, cpeb4a, dhx36, dlg2, dscama, dst, fam168b, flrt3, fzd5, gars1, gper1, htr2aa, htr2ab, ighmbp2, kcnb1, kcnk4a, kif21b,
klhl24a, lrp2a, lrp2b, maco1b, mapk8ip3, mycbp2, n4bp3, nfasca, ngdn, nmnat2, nrcama, nrcamb, oprm1, palld, palm1a, palm1b, psen1, ptprda, rogdi, sarm1, si:dkey-237h12.3, si:dkey-33c9.6, si:dkey-91m11.5, slc38a7, tenm3,
zmp:0000000625

Genes annotated directly: is active in, IBA | located in, IEA (6):
scn8ab nefmb th2 kcna4 dscamb nefma

Further genes annotated to more specific terms (61):
vezt fkbp15a myo10l1 kif5aa exoc4 psen2 kcna2a apc abitram slc18a3b dpysl3 cdk5r1b kcnab2b igf2bp1 mgarpa sncgb gap43 slc18a3a si:ch73-334d15.4 cyth2 kcna1b myo9aa dtnbp1a si:dkeyp-92c9.2 calb1
cdh8 napbb lamp5 kcna1a sirt2 scgn l1cama mfn2 crhr2 snphb mgarpb spast whrna trim46a dbn1 fscn1b kcnc3b myo10l3 ncmap stmn2a kif3a trim46b cplx1 fkbp15b arl8a
kif5c arl8ba nts il1rapl1b slc18a2 zfyve27 kcnc1b myo9ab arl8bb tenm2a tenm2b
